Organism: Homo sapiens
Source: Enrichr library lncHUB lncRNA Co-Expression
Set type: genes whose expression correlates most with the named gene across public RNA-seq samples
Resource: https://amp.pharm.mssm.edu/lnchub/

Genes (100):
STAG3 BTK BORCS8-MEF2B ACCSL ELL3 TNFRSF17 NCR3 SIPA1 MCOLN2 FCRL2 TLR9 IL21R CLEC17A PTPRCAP PAX5 MAP4K1 WAS POU2AF1 CD27 SNX8 SASH3 CD48 KBTBD8 RAC2 IRF8
KLHL6 CD79A RGS13 SEPTIN1 RHOH SP140 ARHGAP25 IKZF3 IL16 NIBAN3 RASAL3 PARP15 HMHB1 CCDC195 ZNF831 LPXN HLA-DOB HCLS1 ICAM3 GAPDHS HVCN1 IRF4 CLECL1 CNR2 SIT1
GCSAM WDFY4 GPSM3 CD19 GPR18 TCL1A FCRL1 BLK GRAP CD37 FCER2 P2RX5 SHISAL2A ZC3H12D CORO1A KCNG2 FCRL4 CORO1B VPREB3 GRAPL FCRL5 FAM53B CD79B TNFRSF13C CCDC140
DTX1 CD53 SPMIP7 POU2F2 BATF CLEC2D CSK CD22 FERMT3 CD83 SLAMF6 FCMR LIMD2 NCF1 MS4A1 LTB FCRL3 LY9 TNFRSF13B CR2 CD72 MEF2B LRRN4CL RASGRP3 TLR10

Gene set: LINC01685
